GO1901016 regulation of potassium ion transmembrane transporter activity
Homo sapiens, miEAA, miRWalk GO mature

microRNAs (12):
hsa-miR-124-3p hsa-miR-23b-3p hsa-miR-335-5p hsa-miR-590-3p hsa-miR-26a-5p hsa-miR-30c-5p hsa-let-7b-5p hsa-miR-615-3p hsa-let-7a-5p hsa-miR-24-3p hsa-miR-1296-5p hsa-miR-423-5p
